Schizotypal Personality Disorder
Homo sapiens, DisGeNET, all sources

UMLS: C0036363
Class: Mental or Behavioral Dysfunction

Score below 0.1, mostly text-mined (23):
COMT, BDNF, CD40, NFKB1, ARHGEF7, ASCC1, ZNF804A, H3P40, NRG1, HOXD13, KRT7, MME, PCSK6, TAL1, ARHGAP32, SMC2, SULT4A1, PSAT1, SCLY, DTNBP1, ARHGAP11B, FOXP2, TEMPS
